Organism: Canis lupus familiaris
Source: Gene Ontology annotations
Aspect: biological process
Evidence codes: IBA biological aspect of ancestor; IEA electronic annotation

Genes annotated directly (5):
- EIF4EBP1 (eukaryotic translation initiation factor 4E binding protein 1): involved in, IEA; IBA
- EIF4EBP2 (eukaryotic translation initiation factor 4E binding protein 2): involved in, IEA; IBA
- GIGYF2 (GRB10 interacting GYF protein 2): involved in, IBA
- GIGYF1 (GRB10 interacting GYF protein 1): involved in, IBA
- EIF4EBP3 (eukaryotic translation initiation factor 4E binding protein 3): involved in, IEA; IBA

Genes annotated directly: involved in, IEA (6):
PAIP2B, C8orf88, AGO2, LARP1, PAIP2, TPR

Further genes annotated to more specific terms (3):
- EIF2S1 (eukaryotic translation initiation factor 2 subunit alpha)
- HHEX (hematopoietically expressed homeobox)
- RPL13A (ribosomal protein L13a)

GO term: negative regulation of translational initiation
Any process that stops, prevents, or reduces the frequency, rate or extent of translational initiation.
Identifier: GO:0045947
Synonyms: down regulation of translational initiation; down-regulation of translational initiation; downregulation of translational initiation
Parent terms: is a regulation of translational initiation; is a negative regulation of translation
Regulates: negatively regulates translational initiation
Child terms with annotated genes: negative regulation of translational initiation in response to stress (1); negative regulation of cytoplasmic translational initiation (2)
